# glutathione transmembrane transporter activity

Organism: Candidozyma auris
Source: Gene Ontology annotations
Aspect: molecular function
Evidence codes: IEA electronic annotation

Enables the transfer of glutathione, the tripeptide glutamylcysteinylglycine, from one side of a membrane to the other.

Genes annotated directly (1):
- B9J08_004066: enables, IEA

Identifier: GO:0034634
Parent terms: is a tripeptide transmembrane transporter activity; is a modified amino acid transmembrane transporter activity; is a sulfur compound transmembrane transporter activity
